Organism: Canis lupus familiaris
Source: Gene Ontology annotations
Aspect: biological process
Evidence codes: IEA electronic annotation

Genes annotated directly (1):
- BNIP3 (BCL2 interacting protein 3): involved in, IEA

GO term: cellular response to cobalt ion
Any process that results in a change in state or activity of a cell (in terms of movement, secretion, enzyme production, gene expression, etc.) as a result of a cobalt ion stimulus.
Identifier: GO:0071279
Parent terms: is a response to cobalt ion; is a cellular response to metal ion
